single organism signaling
Homo sapiens, Harmonizome dataset GO Biological Process Annotations 2015

A signaling process occurring within a single organism. (Gene Ontology, GO_0044700)

Link: http://amigo.geneontology.org/amigo/term/GO:0044700
Set type: biological process

Genes (759):
ABAT, ABCC8, ABCC9, ACHE, ACTN2, ADAM10, ADCY1, ADCY2, ADCY3, ADCY4, ADCY5, ADCY6, ADCY7, ADCY8, ADCY9, ADCYAP1, ADGRE5, ADGRG1, ADM, ADORA1, ADORA2A, ADRA1A, ADRA1B, ADRA1D, ADRA2B,
ADRA2C, AFDN, AGT, AIMP1, AKAP5, AKAP9, ALDH2, ALDH5A1, ALS2, AMH, AMPH, ANK2, ANXA9, AP2A1, AP2A2, AP2B1, AP2M1, AP2S1, APBA1, APBA2, APBA3, APOE, AR, AREG, ARHGEF9,
ASH1L, ASIC2, ASIP, ATXN3, AVP, BARX1, BHLHA15, BMP2, BMP3, BMP4, BRAF, BSN, BST2, C1QA, CACNA1A, CACNA1B, CACNA1C, CACNA1D, CACNA1E, CACNA1G, CACNB1, CACNB2, CACNB3, CACNB4, CACNG2,
CACNG3, CACNG4, CACNG8, CAMK2A, CAMK2B, CAMK2D, CAMK2G, CAMK4, CAMKK1, CARTPT, CASQ2, CAV1, CBLN1, CCL13, CCL15, CCL16, CCL17, CCL18, CCL20, CCL21, CCL22, CCL23, CCL24, CCL26, CCL27,
CCL3, CCL5, CCL7, CCL8, CCN1, CCN2, CCN3, CCN4, CCN5, CCN6, CCR1, CCR5, CD33, CD34, CD70, CD80, CD86, CDC42, CDH8, CDK5, CEACAM6, CGA, CHAT, CHRM1, CHRM2,
CHRM3, CHRM4, CHRM5, CHRNA1, CHRNA10, CHRNA2, CHRNA3, CHRNA4, CHRNA5, CHRNA6, CHRNA9, CHRNB1, CHRNB2, CHRNB3, CHRNB4, CHRND, CHRNE, CHRNG, CHST4, CLSTN3, CMKLR2, CNIH2, CNIH3, CNP, CNTNAP2,
COMT, CORT, CPLX1, CPNE6, CRB1, CREB1, CRH, CRHBP, CTF1, CTNNA3, CTNNB1, CXCL10, CXCL11, CXCL13, CXCL14, CXCL5, CXCL6, CXCL9, DBH, DHH, DLG1, DLG2, DLG3, DLG4, DLGAP1,
DLGAP2, DLGAP3, DLGAP4, DLGAP5, DLL1, DMRT3, DNAJC5, DOC2A, DRD1, DRD2, DRD3, DRD4, DRD5, DSC2, DSG2, DSP, DTNA, ECE2, EDN1, EDN3, EFNA1, EFNA2, EFNA3, EFNA4, EFNB1,
EFNB2, EFNB3, EGR3, ENPEP, EPB41L1, EREG, ESR2, ETV5, FADS1, FASLG, FAT1, FCRL2, FER, FGF1, FGF10, FGF11, FGF12, FGF13, FGF14, FGF16, FGF17, FGF18, FGF20, FGF21, FGF3,
FGF4, FGF5, FGF6, FGF7, FGF8, FGF9, FGFBP1, FGFR1, FGFR2, FGFR3, FGFR4, FOXA1, FOXL1, FRS2, FZD1, FZD2, FZD4, GABARAP, GABBR1, GABBR2, GABRA1, GABRA2, GABRA3, GABRA4, GABRA5,
GABRA6, GABRB1, GABRB2, GABRB3, GABRD, GABRG1, GABRG2, GABRG3, GABRQ, GABRR1, GABRR2, GABRR3, GAD1, GAD2, GAL3ST4, GALR2, GALR3, GATA1, GATA3, GATA4, GDF15, GDF5, GDNF, GHRH, GIPC1,
GJA1, GJA10, GJA3, GJA4, GJA5, GJA8, GJB1, GJB2, GJC1, GJC2, GJD2, GLRA1, GLRB, GLS, GLS2, GLUL, GNAI1, GNAI2, GNAI3, GNAL, GNAT3, GNB1, GNB2, GNB3, GNG10,
GNG12, GNG2, GNG3, GNG4, GNG5, GNG7, GNG8, GNGT1, GNGT2, GNRH1, GPR149, GPR176, GPR50, GRAP, GRAP2, GRB2, GREM1, GRIA1, GRIA2, GRIA3, GRIA4, GRID1, GRID2, GRIK1, GRIK2,
GRIK3, GRIK4, GRIK5, GRIN1, GRIN2A, GRIN2B, GRIN2C, GRIN2D, GRIN3A, GRIN3B, GRIP1, GRIP2, GRM1, GRM2, GRM3, GRM4, GRM5, GRM6, GRM7, GUCA1B, HAP1, HCN1, HCN2, HCN3, HCN4,
HCRT, HCRTR1, HCRTR2, HES1, HGF, HILPDA, HIPK1, HIPK2, HMGA2, HOMER1, HOXA11, HOXA5, HOXC11, HOXD11, HRAS, HRH2, HSPA8, HTR1B, HTR1D, HTR1E, HTR1F, HTR2A, HTR2C, HTR3A, HTR3B,
HTR4, HTR6, HTR7, IAPP, IFNA2, IFNA7, IHH, IK, IL10, IL11, IL13, IL15, IL17A, IL17B, IL17C, IL18, IL1B, IL2, IL22, IL26, IL3, IL36G, IL7, INHA, INHBA,
INS, INSL3, INSL4, ITGB2, JAM3, JUP, KCNA1, KCNA10, KCNA2, KCNA3, KCNA4, KCNA5, KCNA6, KCNA7, KCNAB1, KCNAB2, KCNAB3, KCNB1, KCNB2, KCNC1, KCNC2, KCNC3, KCNC4, KCND1, KCND2,
KCND3, KCNE1, KCNE2, KCNE5, KCNF1, KCNG1, KCNG2, KCNG3, KCNG4, KCNH1, KCNH2, KCNH3, KCNH4, KCNH5, KCNH6, KCNH7, KCNH8, KCNIP2, KCNJ1, KCNJ10, KCNJ11, KCNJ12, KCNJ14, KCNJ15, KCNJ16,
KCNJ2, KCNJ3, KCNJ4, KCNJ5, KCNJ6, KCNJ8, KCNJ9, KCNK1, KCNK10, KCNK13, KCNK16, KCNK17, KCNK18, KCNK2, KCNK3, KCNK4, KCNK6, KCNK7, KCNK9, KCNMA1, KCNMB1, KCNMB2, KCNMB3, KCNMB4, KCNN1,
KCNN2, KCNN3, KCNN4, KCNQ1, KCNQ2, KCNQ3, KCNQ4, KCNQ5, KCNS1, KCNS2, KCNS3, KCNV1, KCNV2, KIF1B, KIF5A, KLF10, LALBA, LGR4, LHB, LHX1, LHX5, LNPEP, LPAR3, LRP5, LRP6,
LTA, LTB, MAOA, MAPK1, MBP, MDM2, MEF2A, MERTK, MET, MINK1, MLN, MPZ, MPZL1, MTNR1B, MYCBPAP, MYLK2, MYO5A, MYO6, NAMPT, NAPA, NCALD, NDP, NEFL, NFASC, NFE2,
NGF, NKX2-1, NMB, NMUR2, NODAL, NOVA1, NPBWR1, NPBWR2, NPFF, NPFFR1, NPFFR2, NPTX1, NPTX2, NPY, NPY5R, NQO1, NR5A1, NRP1, NRXN1, NRXN2, NRXN3, NSF, NTF3, NTF4, NTN4,
NTSR1, NUDT3, OMP, OPRD1, OPRK1, OPRL1, OPRM1, OTOA, P2RX1, P2RX2, P2RX3, P2RY11, PAFAH1B1, PANX1, PANX2, PANX3, PCDH1, PCDH8, PCDHB10, PCDHB11, PCDHB13, PCDHB14, PCDHB16, PCDHB2, PCDHB3,
PCDHB4, PCDHB5, PCDHB6, PCDHB9, PCSK1, PCSK5, PDE7B, PDGFA, PDGFB, PDPK1, PDYN, PGF, PGR, PHEX, PICK1, PKP2, PKP4, PLAT, PLCB1, PLCB2, PLCB3, PLN, PLP1, PMCH, PMP22,
PNOC, POMC, POU2F1, PPFIA1, PPFIA2, PPFIA3, PPFIA4, PPY, PRKACB, PRKCA, PRKCB, PRKCG, PRKN, PTEN, PTGDR2, PTGIR, PTH, PTHLH, PYY, RAB3A, RAF1, RAPSN, RASD2, RASGRF1, RASGRF2,
RIC3, RIMS1, RIT2, RNF207, RPS6KA1, RPS6KA2, RPS6KA3, RPS6KA6, RRAS, RYR2, S100A9, S1PR1, SALL1, SCN1B, SCN2B, SCN3B, SCN4B, SCN5A, SDCBP, SEMA3B, SEMA4F, SEMA5A, SERPINB3, SFRP1, SFRP2,
SH2D1A, SH3KBP1, SHC3, SHH, SIGLEC6, SIRPG, SIX1, SIX3, SLC12A5, SLC17A7, SLC18A2, SLC18A3, SLC1A1, SLC1A2, SLC1A3, SLC1A4, SLC1A6, SLC22A2, SLC32A1, SLC38A1, SLC38A2, SLC5A7, SLC6A1, SLC6A11, SLC6A12,
SLC6A13, SLC6A2, SLC6A3, SLC6A5, SLC9A1, SLITRK5, SMO, SNAP25, SNAP91, SNCB, SNCG, SOD1, SOX2, SOX8, SOX9, SPRY1, SPTBN4, SRD5A2, SST, SSTR1, SSTR2, SSTR3, SSTR4, SSTR5, STAB1,
STAC3, STX1A, STXBP1, SYN1, SYN2, SYPL1, SYT1, SYT5, TAC1, TBX5, TEK, TFAP2A, TFAP2C, TGFB2, TH, TJP1, TMED1, TMOD2, TNC, TNFAIP6, TNFRSF11A, TNFSF10, TNFSF18, TNFSF8, TNFSF9,
TOLLIP, TP63, TPGS1, TRH, TRHDE, TRPM4, TSHB, TSHR, TSPAN32, TSPO, TSPOAP1, TUSC2, TXN, UNC119, UNC13A, UNC13B, UNC13C, USP14, UTS2, VAMP2, VDAC1, VIPR1, VIPR2, WNT1, WNT2,
WNT2B, WNT4, WNT5A, WNT6, WNT9A, WNT9B, XCL1, YWHAE, ZYX
